# maintenance of cell polarity

Organism: Candida tropicalis MYA-3404
Source: Gene Ontology annotations
Aspect: biological process
Evidence codes: IEA electronic annotation

The maintenance of established anisotropic intracellular organization or cell growth patterns.

Genes annotated directly: acts upstream of or within, IEA (6):
RSR1, BNI1, BUD2, CDC12, CDC11, CCN1

Identifier: GO:0030011
Parent terms: is a establishment or maintenance of cell polarity
